GOBP_NEGATIVE_REGULATION_OF_T_HELPER_CELL_DIFFERENTIATION
Homo sapiens, MSigDB 2026.2.Hs, GO biological process

negative regulation of T-helper cell differentiation

Exact source: GO:0045623

Members (17):
- STAT5A (signal transducer and activator of transcription 5A)
- LGALS1 (galectin 1)
- SOCS5 (suppressor of cytokine signaling 5)
- IL2 (interleukin 2)
- ANXA1 (annexin A1)
- RC3H1 (ring finger and CCCH-type domains 1)
- LOXL3 (lysyl oxidase like 3)
- TBX21 (T-box transcription factor 21)
- TNFSF18 (TNF superfamily member 18)
- RC3H2 (ring finger and CCCH-type domains 2)
- CD69 (CD69 molecule)
- JAK3 (Janus kinase 3)
- TNFSF4 (TNF superfamily member 4)
- SMAD7 (SMAD family member 7)
- ZC3H12A (zinc finger CCCH-type containing 12A)
- FOXP3 (forkhead box P3)
- ASCL2 (achaete-scute family bHLH transcription factor 2)
